GO term: hydroxyisourate hydrolase activity
Species: Xenopus tropicalis
Database: Gene Ontology annotations
Description: Catalysis of the reaction: 5-hydroxyisourate + H2O = 5-hydroxy-2-oxo-4-ureido-2,5-dihydro-1H-imidazole-5-carboxylate + H+.
Identifier: GO:0033971
Parent terms: is a hydrolase activity, acting on carbon-nitrogen (but not peptide) bonds, in cyclic amides
Aspect: molecular function
Evidence codes: IEA electronic annotation

Genes annotated directly (1):
- urah (urate (5-hydroxyiso-) hydrolase): enables, IEA
